# Qxc, Root

Organism: Arabidopsis thaliana
Source: singleCellBase
Tissue: Root

Markers, PMID 30913408 (1):
- ATHB-B

Papers: Spatiotemporal Developmental Trajectories in the Arabidopsis Root Revealed Using High-Throughput Single-Cell RNA Sequencing
